# potassium ion binding

Organism: Mus musculus
Source: miEAA, miRPathDB GO Molecular function mature

microRNAs (1):
mmu-miR-2861
